Organism: Homo sapiens
Source: Probes & Drugs

Targets (13):
- AGTR1 (angiotensin II receptor type 1): biochemical pActivity 5.56
- ATM (ATM serine/threonine kinase): biochemical pActivity 4.55
- FBXO3 (F-box protein 3): biochemical pActivity 4.58
- FTL (ferritin light chain): biochemical pActivity 4.6
- GLO1 (glyoxalase I): biochemical pActivity 5.07
- GUSB (glucuronidase beta): biochemical pActivity 4.18
- METAP1 (methionyl aminopeptidase 1): biochemical pActivity 4.35
- METAP2 (methionyl aminopeptidase 2): cellular pActivity 4.4
- NFKBIA (NFKB inhibitor alpha): cellular pActivity 4.73
- PAX8 (paired box 8): cellular pActivity 5.19
- RORC (RAR related orphan receptor C): biochemical pActivity 5.72
- SKA: biochemical pActivity 5.36
- SLC40A1 (solute carrier family 40 member 1): cellular pActivity 5.34

Compound: PD096033
